Gene set: regulation of monocyte chemotaxis
Species: Homo sapiens
Database: Harmonizome dataset GO Biological Process Annotations 2015
Description: Any process that modulates the frequency, rate, or extent of monocyte chemotaxis. (Gene Ontology, GO_0090025)
Link: http://amigo.geneontology.org/amigo/term/GO:0090025
Set type: biological process

Genes (15):
AIF1, CCL2, CCL5, CCR1, CCR2, CREB3, CXCL10, CXCL12, GREM1, LYN, PLA2G7, S100A14, S100A7, SERPINE1, SLIT2
